Organism: Macaca mulatta
Source: Gene Ontology annotations
Aspect: biological process
Evidence codes: IEA electronic annotation

Genes annotated directly (2):
- CCL19 (C-C motif chemokine ligand 19): involved in, IEA
- CCR7 (C-C motif chemokine receptor 7): involved in, IEA

GO term: CCL19-activated CCR7 signaling pathway
The series of molecular signals initiated by the binding of the C-C chemokine CCL19 to a C-C chemokine type 7 receptor (CCR7) on the surface of a target cell, and ending with the regulation of a downstream cellular process, e.g. transcription.
Identifier: GO:0038119
Synonyms: CCL19-activated CCR7 signalling pathway
Parent terms: is a chemokine (C-C motif) ligand 19 signaling pathway; is a C-C chemokine receptor CCR7 signaling pathway
